Organism: Rattus norvegicus
Source: Gene Ontology annotations
Aspect: biological process
Evidence codes: IEA electronic annotation; ISO sequence orthology; ISS sequence or structural similarity

Genes annotated directly (3):
- Nt5m (5',3'-nucleotidase, mitochondrial): involved in, IEA; ISO
- Hprt1 (hypoxanthine phosphoribosyltransferase 1): involved in, ISS; ISO
- Urah (urate (5-hydroxyiso-) hydrolase): involved in, IEA

Genes annotated directly: involved in, ISO (5):
- Gda (guanine deaminase)
- Nt5c (5', 3'-nucleotidase, cytosolic)
- Nt5c2 (5'-nucleotidase, cytosolic II)
- Urad (ureidoimidazoline (2-oxo-4-hydroxy-4-carboxy-5-) decarboxylase)
- Xdh (xanthine dehydrogenase)

Shown not to apply (1):
- Prtfdc1 (phosphoribosyl transferase domain containing 1): involved in, ISO

GO term: GMP catabolic process
The chemical reactions and pathways resulting in the breakdown of GMP, guanosine monophosphate.
Identifier: GO:0046038
Synonyms: GMP breakdown; GMP catabolism; GMP degradation
Parent terms: is a purine ribonucleotide catabolic process; is a purine ribonucleoside monophosphate catabolic process; is a GMP metabolic process
